Transcription factor: SPDEF (SAM pointed domain containing ETS transcription factor)
Species: Homo sapiens
Database: TransmiR v3, literature

Activated microRNAs (1):
- hsa-mir-448: SMMC-7721;Huh-7, ChIP; PMID 33328586
